Disease: language disorder
Species: Homo sapiens
Database: Rat Genome Database disease ontology annotations
Description: A communication disorder that involves the processing of linguistic information.
Identifier: DOID:93
Synonyms: acquired language disorder; acquired language disorders; language disorders
Parent terms: is a communication disorder
Child terms with annotated genes: aphasia (25); neurodevelopmental disorder with variable motor and speech impairment (1); Li-Takada-Miyake syndrome (1); neurodevelopmental disorder with thin corpus callosum, hypotonia, and absent language (1); dyslexia (26); NEURODEVELOPMENTAL DISORDER WITH ABSENT LANGUAGE AND VARIABLE SEIZURES (1); NEURODEVELOPMENTAL DISORDER WITH MICROCEPHALY, HYPOTONIA, AND ABSENT LANGUAGE (1); Language Development Disorders (138); NEURODEVELOPMENTAL DISORDER WITH IMPAIRED LANGUAGE AND ATAXIA AND WITH OR WITHOUT SEIZURES (1); Neurodevelopmental Disorder with Microcephaly, Impaired Language, and Gait Abnormalities (1); NEURODEVELOPMENTAL DISORDER WITH SEVERE MOTOR IMPAIRMENT, ABSENT LANGUAGE, CEREBRAL HYPOMYELINATION, AND BRAIN ATROPHY (1); NEURODEVELOPMENTAL DISORDER WITH LANGUAGE IMPAIRMENT, AUTISM, AND ATTENTION DEFICIT-HYPERACTIVITY DISORDER (1)
Evidence codes: EXP inferred from experiment; IAGP association of genotype and phenotype

Genes annotated directly (28):
- ABCD1 (ATP binding cassette subfamily D member 1): IAGP from ClinVar PMID:25741868
- AGO2 (argonaute RISC catalytic component 2): IAGP from ClinVar PMID:25741868
- ANKK1 (ankyrin repeat and kinase domain containing 1): EXP from CTD PMID:23691092
- ATRX (ATRX chromatin remodeler): IAGP from ClinVar PMID:25741868
- CCDC82 (coiled-coil domain containing 82): IAGP from ClinVar PMID:25741868
- CNKSR2 (connector enhancer of kinase suppressor of Ras 2): IAGP from ClinVar PMID:25741868
- CPT2 (carnitine palmitoyltransferase 2): IAGP from ClinVar PMID:12673791
- CYFIP2 (cytoplasmic FMR1 interacting protein 2): IAGP from ClinVar PMID:25741868
- DIP2C (DIP2 acetate--CoA ligase C (putative)): IAGP from ClinVar PMID:25741868
- DRD2 (dopamine receptor D2): EXP from CTD PMID:23691092
- DVL1 (dishevelled segment polarity protein 1): IAGP from ClinVar PMID:25741868
- DYNC1H1 (dynein cytoplasmic 1 heavy chain 1): IAGP from ClinVar PMID:25741868
- FKTN (fukutin): IAGP from ClinVar PMID:10545611
- FOXP1 (forkhead box P1): IAGP from ClinVar PMID:25741868
- FOXP2 (forkhead box P2): IAGP PMID:20649982
- FREM1 (FRAS1 related extracellular matrix 1): IAGP from ClinVar PMID:21507892; IAGP from ClinVar PMID:25741868
- KMT2A (lysine methyltransferase 2A): IAGP from ClinVar PMID:25741868
- KMT2D (lysine methyltransferase 2D): IAGP from ClinVar PMID:21280141
- MBOAT7 (membrane bound acylglycerophosphatidylinositol O-acyltransferase MBOAT7): IAGP from ClinVar PMID:25741868
- MED12 (mediator complex subunit 12): IAGP from ClinVar PMID:25741868
- MSTO1 (misato mitochondrial distribution and morphology regulator 1): IAGP from ClinVar PMID:25741868
- NDST1 (N-deacetylase and N-sulfotransferase 1): IAGP from ClinVar PMID:25741868
- PMM2 (phosphomannomutase 2): IAGP from ClinVar PMID:10386614
- ROCK1 (Rho associated coiled-coil containing protein kinase 1): IAGP from ClinVar PMID:25741868
- SMARCA2 (SWI/SNF related BAF chromatin remodeling complex subunit ATPase 2): IAGP from ClinVar PMID:22366787
- SPG11 (SPG11 vesicle trafficking associated, spatacsin): IAGP from ClinVar PMID:18079167
- TCF12 (transcription factor 12): IAGP from ClinVar PMID:25741868
- TSPEAR (thrombospondin type laminin G domain and EAR repeats): IAGP from ClinVar PMID:24033266

Genes annotated directly: IAGP from ClinVar (8):
APP, CIC, CLTC, GATAD2B, KCNK3, PSEN1, SMARCB1, TRIO

Further genes annotated to more specific terms (176):
ACSL4 ACTB AFF2 AFG3L2 ALG1 ANKRD11 ANKRD44 ARCN1 ARID1B ARPC4 ASXL3 ATP1A2 ATP5F1A AUTS2 B9D1 BCL11A BCL11B BPTF BRWD3 CACNA1A CACNA1C CACNA1I CAMK2A CAMK2B CAPRIN1
CCT3 CDH18 CDK19 CHD3 CHD8 CHRNA4 CNOT3 CNTNAP2 CREBBP CSF1R CTCF CUL4B DARS2 DCDC2 DDX3X DENND5B DHPS DHX30 DLL1 DNAAF4 DNAH11 DPYD DRD4 DSCAM EARS2
EBF3 EEF1D EIF2S3 EMC1 EP300 ERF EZH1 FAM177A1 FAR1 FASN FBXW7 FRMD5 GABBR1 GAMT GNB1 GNB5 GON4L GRIA2 GRIK2 GRIN2A GRN HECW2 HGSNAT HNMT HTRA1
IGF1R ITSN1 KAT6A KAT8 KCNA1 KCNA2 KCNB1 KCNH1 KDM5C KMT2C KMT2E KMT5B KYNU L1CAM MAPT MECP2 MED16 MEF2C MEGF8 MEIS2 MN1 MRTFB MTHFR NALCN NARS1
NAV3 NCAN NEMF NEXMIF NF1 NFIB NR2F1 NR4A2 NRXN1 NRXN2 NSD1 NTNG2 OGT OPA1 ORAI1 PAH PAK1 PAK3 PAX5 PCDH19 PHIP PIGN PLAT POLR2A PPM1D
PPP2CA PRICKLE2 PRNP PSMB1 PTEN PUF60 RELN RERE RNU4-2 RPS6KA3 RUNX1T1 SCN2A SCN8A SETBP1 SETD1B SETD2 SHANK3 SIN3A SLC20A2 SLC22A5 SLC2A1 SLC6A1 SLC6A3 SMPD4 SNAPC4
SOX11 SPG7 SPTAN1 SPTBN4 STIM1 STX1B TAF8 TANC2 TAOK1 TBCK TBK1 TBR1 TIAM1 TM4SF20 TMEM147 TMEM161B TNPO2 TRIP12 TRMU TRRAP UBE4A WASF1 ZBTB18 ZNF292 ZNF462
ZSWIM6
